MP_ABNORMAL_VASCULAR_SMOOTH_MUSCLE_PHYSIOLOGY
Mus musculus, MSigDB 2026.2.Mm, Mammalian Phenotype Ontology

any functional anomaly of the nonstriated, involuntary muscle tissue of the blood vessels

Exact source: MP:0005595

Members (136):
- Cyp2j5 (cytochrome P450, family 2, subfamily j, polypeptide 5)
- Ece1 (endothelin converting enzyme 1)
- Apoe (apolipoprotein E)
- Kcnn4 (potassium intermediate/small conductance calcium-activated channel, subfamily N, member 4)
- Agxt2 (alanine-glyoxylate aminotransferase 2)
- Foxe3 (forkhead box E3)
- Esr2 (estrogen receptor 2 (beta))
- Ramp1 (receptor (calcitonin) activity modifying protein 1)
- Prkg1 (protein kinase, cGMP-dependent, type I)
- Poldip2 (polymerase (DNA-directed), delta interacting protein 2)
- Zeb1 (zinc finger E-box binding homeobox 1)
- Hprt1 (hypoxanthine phosphoribosyltransferase 1)
- Pdc (phosducin)
- Map3k1 (mitogen-activated protein kinase kinase kinase 1)
- S100a1 (S100 calcium binding protein A1)
- Smtn (smoothelin)
- Ccl2 (C-C motif chemokine ligand 2)
- Ier3 (immediate early response 3)
- Shc1 (src homology 2 domain-containing transforming protein C1)
- P2rx4 (purinergic receptor P2X, ligand-gated ion channel 4)
- P2ry6 (pyrimidinergic receptor P2Y, G-protein coupled, 6)
- Fgf2 (fibroblast growth factor 2)
- Ppp1r14a (protein phosphatase 1, regulatory inhibitor subunit 14A)
- Nos3 (nitric oxide synthase 3, endothelial cell)
- Crk (Crk proto-oncogene, adaptor protein)
- Npr1 (natriuretic peptide receptor 1)
- Hhipl1 (hedgehog interacting protein-like 1)
- Tlr3 (toll-like receptor 3)
- Adipoq (adiponectin, C1Q and collagen domain containing)
- Csrp2 (cysteine and glycine-rich protein 2)
- Ednrb (endothelin receptor type B)
- Cbs (cystathionine beta-synthase)
- Vim (vimentin)
- Adra1a (adrenergic receptor, alpha 1a)
- Chrm3 (cholinergic receptor, muscarinic 3, cardiac)
- Ido1 (indoleamine 2,3-dioxygenase 1)
- Ptger2 (prostaglandin E receptor 2 (subtype EP2))
- Irs1 (insulin receptor substrate 1)
- Avpr1a (arginine vasopressin receptor 1A)
- Esr1 (estrogen receptor 1 (alpha))
- Bmpr2 (bone morphogenetic protein receptor type 2)
- Tbx1 (T-box 1)
- Bcar1 (breast cancer anti-estrogen resistance 1)
- Kcna5 (potassium voltage-gated channel, shaker-related subfamily, member 5)
- Klf5 (Kruppel-like transcription factor 5)
- Mrgprd (MAS-related GPR, member D)
- Atp2b4 (ATPase, Ca++ transporting, plasma membrane 4)
- Lepr (leptin receptor)
- Irs2 (insulin receptor substrate 2)
- Apex1 (apurinic/apyrimidinic endonuclease 1)
- Cav1 (caveolin 1, caveolae protein)
- Zfp36 (zinc finger protein 36)
- Ncf1 (neutrophil cytosolic factor 1)
- Pomt1 (protein-O-mannosyltransferase 1)
- Eng (endoglin)
- Trpc6 (transient receptor potential cation channel, subfamily C, member 6)
- Kcnmb1 (potassium large conductance calcium-activated channel, subfamily M, beta member 1)
- Tgfb1i1 (transforming growth factor beta 1 induced transcript 1)
- Smtnl1 (smoothelin-like 1)
- Myh11 (myosin, heavy polypeptide 11, smooth muscle)
- Bmal1 (basic helix-loop-helix ARNT like 1)
- Fbln5 (fibulin 5)
- Acvrl1 (activin A receptor, type II-like 1)
- Cul3 (cullin 3)
- Asl (argininosuccinate lyase)
- Ptprm (protein tyrosine phosphatase receptor type M)
- Kcnj8 (potassium inwardly-rectifying channel, subfamily J, member 8)
- Ren1 (renin 1 structural)
- Trpc4 (transient receptor potential cation channel, subfamily C, member 4)
- Ager (advanced glycosylation end product-specific receptor)
- Psen1 (presenilin 1)
- Ptgdr (prostaglandin D receptor)
- Kcnk6 (potassium inwardly-rectifying channel, subfamily K, member 6)
- Adra2b (adrenergic receptor, alpha 2b)
- Cacnb3 (calcium channel, voltage-dependent, beta 3 subunit)
- Smyd3 (SET and MYND domain containing 3)
- Gucy1a1 (guanylate cyclase 1, soluble, alpha 1)
- Klk1 (kallikrein 1)
- Pecam1 (platelet/endothelial cell adhesion molecule 1)
- Gpsm1 (G-protein signalling modulator 1 (AGS3-like, C. elegans))
- Robo4 (roundabout guidance receptor 4)
- Kcnj2 (potassium inwardly-rectifying channel, subfamily J, member 2)
- Gja1 (gap junction protein, alpha 1)
- Awat2 (acyl-CoA wax alcohol acyltransferase 2)
- Crim1 (cysteine rich transmembrane BMP regulator 1)
- Trpv4 (transient receptor potential cation channel, subfamily V, member 4)
- Gucy1b1 (guanylate cyclase 1, soluble, beta 1)
- Rgs2 (regulator of G-protein signaling 2)
- Chrd (chordin)
- Rora (RAR-related orphan receptor alpha)
- Ptger3 (prostaglandin E receptor 3 (subtype EP3))
- Npy1r (neuropeptide Y receptor Y1)
- Acta2 (actin alpha 2, smooth muscle, aorta)
- Arhgap18 (Rho GTPase activating protein 18)
- Ptk2b (PTK2 protein tyrosine kinase 2 beta)
- Hmox1 (heme oxygenase 1)
- Abcc9 (ATP-binding cassette, sub-family C member 9)
- Appl1 (adaptor protein, phosphotyrosine interaction, PH domain and leucine zipper containing 1)
- Efemp2 (epidermal growth factor-containing fibulin-like extracellular matrix protein 2)
- Chrm5 (cholinergic receptor, muscarinic 5)
- Ada (adenosine deaminase)
- Ccn3 (cellular communication network factor 3)
- Rpgr (retinitis pigmentosa GTPase regulator)
- Cacna1h (calcium channel, voltage-dependent, T type, alpha 1H subunit)
- Mmp2 (matrix metallopeptidase 2)
- Ddah1 (dimethylarginine dimethylaminohydrolase 1)
- Slc4a7 (solute carrier family 4, sodium bicarbonate cotransporter, member 7)
- Asic2 (acid-sensing ion channel 2)
- F3 (coagulation factor III, tissue factor)
- Dhfr (dihydrofolate reductase)
- Sorl1 (sortilin-related receptor, LDLR class A repeats-containing)
- Irag1 (inositol 1,4,5-triphosphate receptor associated 1)
- Timp3 (tissue inhibitor of metalloproteinase 3)
- Or51e1 (olfactory receptor family 51 subfamily E member 1)
- Gm45670
- Tfap2b (transcription factor AP-2 beta)
- Cd44 (CD44 antigen)
- Cth (cystathionine gamma lyase)
- Lmna (lamin A)
- Tulp4 (TUB like protein 4)
- Arhgap42 (Rho GTPase activating protein 42)
- Smad6 (SMAD family member 6)
- Ahcy (S-adenosylhomocysteine hydrolase)
- Adra1b (adrenergic receptor, alpha 1b)
- Spp1 (secreted phosphoprotein 1)
- Nox1 (NADPH oxidase 1)
- Mmp9 (matrix metallopeptidase 9)
- Arhgef12 (Rho guanine nucleotide exchange factor 12)
- Gata5 (GATA binding protein 5)
- Cx3cr1 (C-X3-C motif chemokine receptor 1)
- Agtr2 (angiotensin II receptor, type 2)
- Il10 (interleukin 10)
- Stk39 (serine/threonine kinase 39)
- Uts2r (urotensin 2 receptor)
- Col3a1 (collagen, type III, alpha 1)
- Plod3 (procollagen-lysine, 2-oxoglutarate 5-dioxygenase 3)
